Organism: Homo sapiens
Source: miEAA, miRWalk GO mature

microRNAs (12):
- hsa-miR-155-5p
- hsa-miR-19b-3p
- hsa-miR-124-3p
- hsa-miR-940
- hsa-miR-26b-5p
- hsa-miR-7-5p
- hsa-miR-192-5p
- hsa-miR-16-5p
- hsa-miR-197-3p
- hsa-miR-17-5p
- hsa-miR-215-5p
- hsa-miR-30a-5p

microRNA set: GO0045055 regulated secretory pathway
